Curated Gene Ontology annotations of one organism
Evidence codes: EXP inferred from experiment; ISS sequence or structural similarity

cell outer membrane (cellular component, GO:0009279)
- ropA (Outer membrane protein IIIA): located in, EXP PMID:1370281

cytoplasm (cellular component, GO:0005737)
- glnA (Glutamine synthetase): located in, ISS

plasma membrane (cellular component, GO:0005886)
- fixPc (Cbb3-type cytochrome c oxidase subunit FixPc): located in, ISS

glutamine synthetase activity (molecular function, GO:0004356)
- glnA: enables, ISS

Organism: Rhizobium leguminosarum bv. viciae
